Organism: Canis lupus familiaris
Source: Gene Ontology annotations
Aspect: biological process
Evidence codes: IEA electronic annotation

Genes annotated directly (2):
- ERBIN (erbb2 interacting protein): involved in, IEA
- PTPN22 (protein tyrosine phosphatase non-receptor type 22): involved in, IEA

GO term: negative regulation of nucleotide-binding oligomerization domain containing 2 signaling pathway
Any process that stops, prevents, or reduces the frequency, rate, or extent of the nucleotide-binding oligomerization domain containing 2 (NOD2) pathway.
Identifier: GO:0070433
Synonyms: negative regulation of NOD2 signaling pathway; negative regulation of nucleotide-binding oligomerization domain containing 2 signalling pathway
Parent terms: is a negative regulation of nucleotide-binding domain, leucine rich repeat containing receptor signaling pathway; is a regulation of nucleotide-binding oligomerization domain containing 2 signaling pathway
Regulates: negatively regulates nucleotide-binding oligomerization domain containing 2 signaling pathway
